Organism: Xenopus tropicalis
Source: Gene Ontology annotations
Aspect: cellular component
Evidence codes: IBA biological aspect of ancestor

Genes annotated directly (2):
- LOC100487104: part of, IBA
- slbp (stem-loop histone mRNA binding protein): part of, IBA

GO term: histone pre-mRNA 3'end processing complex
A ribonucleoprotein that binds to specific sites in, and is required for cleavage of, the 3'-end of histone pre-mRNAs. The complex contains the U7 snRNP and additional proteins, including the stem-loop binding protein (SLBP) and the exonuclease 3'hExo/Eri-1.
Identifier: GO:0071204
Synonyms: histone 3'end pre-mRNA complex
Parent terms: is a nuclear protein-containing complex; is a ribonucleoprotein complex
